Organism: Homo sapiens
Source: miEAA, NPInter mature

microRNAs (8):
- hsa-miR-519d-3p
- hsa-miR-369-3p
- hsa-miR-526b-3p
- hsa-miR-340-5p
- hsa-miR-93-3p
- hsa-miR-106a-3p
- hsa-miR-20b-3p
- hsa-miR-106b-3p

microRNA set: AL513327.1
